Organism: Mus musculus
Source: MSigDB 2026.2.Mm, GO biological process

Members (14):
- Cbr1 (carbonyl reductase 1)
- Cbr1b (carbonyl reductase 1B)
- Cbr3 (carbonyl reductase 3)
- Cubn (cubilin)
- Cyp24a1 (cytochrome P450, family 24, subfamily a, polypeptide 1)
- Cyp26a1 (cytochrome P450, family 26, subfamily a, polypeptide 1)
- Cyp26b1 (cytochrome P450, family 26, subfamily b, polypeptide 1)
- Cyp26c1 (cytochrome P450, family 26, subfamily c, polypeptide 1)
- Cyp27b1 (cytochrome P450, family 27, subfamily b, polypeptide 1)
- Cyp2w1 (cytochrome P450, family 2, subfamily w, polypeptide 1)
- Cyp4f15 (cytochrome P450, family 4, subfamily f, polypeptide 15)
- Fgf23 (fibroblast growth factor 23)
- Mthfsl (5, 10-methenyltetrahydrofolate synthetase-like)
- Pdxp (pyridoxal (pyridoxine, vitamin B6) phosphatase)

Gene list: GOBP_VITAMIN_CATABOLIC_PROCESS
vitamin catabolic process
Exact source: GO:0009111
